Gene list: Hyaline Body
Species: Homo sapiens
Database: Harmonizome dataset DisGeNET Gene-Disease Associations
Link: https://www.disgenet.org/browser/0/1/0/C0333440
Set type: disease
Association: gene-disease associations curated from genetic association studies
Measurement: genetic association by data aggregation from genome-wide association and other genetic association studies

Genes (14):
- ABCC6 (ATP binding cassette subfamily C member 6)
- ACTB (actin beta)
- CD300C (CD300c molecule)
- DCTN4 (dynactin subunit 4)
- GABPA (GA binding protein transcription factor subunit alpha)
- GTF2H1 (general transcription factor IIH subunit 1)
- KHDRBS1 (KH RNA binding domain containing, signal transduction associated 1)
- MYH7 (myosin heavy chain 7)
- NFE2L2 (NFE2 like bZIP transcription factor 2)
- NUP62 (nucleoporin 62)
- SERPINA1 (serpin family A member 1)
- SQSTM1 (sequestosome 1)
- XYLT1 (xylosyltransferase 1)
- XYLT2 (xylosyltransferase 2)
